Disease: polymyositis
Species: Drosophila melanogaster
Database: Alliance of Genome Resources disease annotations
Description: A myositis that is characterized by muscle weakness affecting both sides of your body.
Identifier: DOID:0080745
Synonyms: idiopathic polymyositis; Multiple Myositis; Myositides, Multiple; polymyositides; polymyositis ossificans
Parent terms: is a autoimmune disease of musculoskeletal system; is a primary immunodeficiency disease; is a myositis
Child terms with annotated genes: dermatomyositis (14)
Evidence codes: IEA electronic annotation

Associated genes (4):
- robo1 (roundabout 1): marker via orthology, IEA based on ROBO1 (Hsa)
- robo2 (roundabout 2): marker via orthology, IEA based on ROBO1 (Hsa)
- robo3 (roundabout 3): marker via orthology, IEA based on ROBO1 (Hsa)
- sli (slit): marker via orthology, IEA based on SLIT2 (Hsa)

Further genes annotated to more specific terms (10):
Tl, Hr96, Toll-9, Snmp2, AlaRS, Snmp1, CG34355, knk, Tehao, AlaRS-m
